Pathway: Post-translational protein modification
Species: Rattus norvegicus
Database: Reactome, Enrichment Map gene sets
Identifier: 10184479
Note: members projected from human orthologs

Genes (1260):
A4gnt, Aaas, AABR07029195.1, AABR07058479.1, AABR07059877.1, Abraxas1, Abraxas2, Actb, Actl6a, Actr10, Actr1a, Actr5, Actr8, Adam10, Adamts1, Adamts10, Adamts12, Adamts13, Adamts14, Adamts15, Adamts16, Adamts17, Adamts18, Adamts19, Adamts2,
Adamts20, Adamts3, Adamts4, Adamts5, Adamts6, Adamts7, Adamts8, Adamts9, Adamtsl1, Adamtsl2, Adamtsl3, Adamtsl4, Adamtsl5, Adrb2, Adrm1, Afp, Ahsg, Akp3, Alb, Alg1, Alg12, Alg13, Alg14, Alg2, Alg3,
Alg5, Alg6, Alg8, Alg9, Alpi, Alpl, Alpp, Ambn, Amdhd2, Amelx, Amfr, Amtn, Ank1, Ankrd28, Ankrd9, Ano8, Apc, Aplp2, Apoa1, Apoa2, Apoa5, Apob, Apoe, Apol11a, Apol2,
Apol7al1, Apol7bl1, Apol9a, App, Ar, Arcn1, Areg, Arf1, Arf3, Arf4, Arf5, Arfgap1, Arfgap2, Arfgap3, Arrb1, Arrb2, Arsa, Arsb, Arsg, Arsi, Arsj, Arsk, Arsl, Art3, Art4,
Asb1, Asb11, Asb12, Asb13, Asb14, Asb15, Asb16, Asb17, Asb18, Asb4, Asb5, Asb6, Asb7, Asb8, Asb9, Asgr1, Asgr2, Asxl1, Asxl2, Atxn3, Atxn7, Aurkb, Axin1, Axin2, B3galnt2,
B3glct, B3gnt2, B3gnt3, B3gnt4, B3gnt5, B3gnt6, B3gnt7, B3gnt8, B3gnt9, B4galnt2, B4galt2, B4galt3, B4galt4, B4galt5, B4galt6, Babam1, Babam2, Bap1, Bard1, Bcl10, Becn1, Bet1, Bet1l, Bglap, Birc2,
Birc3, Birc5, Blm, Bmi1, Bmp15, Bmp4, Bpifb2, Brca1, Brcc3, Bst1, Btbd1, Btbd6, Btrc, C1galt1, C1galt1c1, C3, C4a, C4b, Calm3, Calr, Camkmt, Cand1, Canx, Capza1, Capza2,
Capza3, Capzb, Casp8ap2, Cbx2, Cbx4, Cbx8, Ccdc22, Ccdc8, Ccn1, Ccna1, Ccna2, Ccnf, Ccp110, Cd109, Cd52, Cd55, Cd59b, Cdc20, Cdc25a, Cdc34, Cdc73, Cdca8, Cdh2, Cdk1, Ceacam1,
Ceacam6, Cetn2, Cfp, Cftr, Cgm4, Chgb, Chm, Chml, Chrdl1, Chst10, Chst4, Cish, Ckap4, Clspn, Cmas, Cnih1, Cnih2, Cnih3, Cntn3, Cntn4, Cntn5, Cog1, Cog2, Cog3, Cog4,
Cog5, Cog6, Cog7, Cog8, Col7a1, Commd1, Commd10, Commd2, Commd3, Commd4, Commd5, Commd6, Commd7, Commd8, Commd9, Cop1, Copa, Copb1, Copb2, Cope, Copg1, Copg2, Cops2, Cops3, Cops4,
Cops5, Cops6, Cops7a, Cops7b, Cops8, Copz1, Copz2, Cp, Cpm, Crppa, Csf1, Csnk1d, Cst3, Ctbp1, Ctr9, Ctsa, Ctsc, Ctsz, Cul1, Cul2, Cul3, Cul4a, Cul4b, Cul5, Cul7,
Cul9, Cyld, Dag1, Daxx, Dbt, Dcaf10, Dcaf11, Dcaf13, Dcaf17, Dcaf4, Dcaf5, Dcaf6, Dcaf7, Dcaf8, Dctn1, Dctn2, Dctn3l1, Dctn4, Dctn5, Dctn6, Dcun1d1, Dcun1d2, Dcun1d3, Dcun1d4, Dcun1d5,
Dda1, Ddb1, Ddb2, Ddx17, Ddx5, Derl1, Dhdds, Dhps, Dhrsx, Dlat, Dlst, Dmp1, Dnajc3, Dnmt1, Dnmt3b, Dohh, Dolk, Dolpp1, Dpagt1, Dph5, Dph6, Dpm1, Dpm2, Dpm3, Drg1,
Drg2, Dtl, Dync1h1, Dync1i1, Dync1i2, Dync1li1, Dync1li2, Dynll1, Dynll2, Eef1a1, Eef1akmt1, Eef2, Eef2kmt, Eid3, Eif5a, Eif5a2, Elob, Eloc, Enam, Engase, ENSRNOG00000062927, ENSRNOG00000064803, ENSRNOG00000066901, Ep300, Epas1,
Esr1, Etf1, Etfb, Etfbkmt, F10, F2, F7, F8, F9, Fam20a, Fam20c, Fbn1, Fbxl15, Fbxl16, Fbxl18, Fbxl19, Fbxl21, Fbxl3, Fbxl4, Fbxl5, Fbxl7, Fbxo10, Fbxo11, Fbxo15, Fbxo17,
Fbxo2, Fbxo21, Fbxo22, Fbxo27, Fbxo30, Fbxo31, Fbxo32, Fbxo4, Fbxo40, Fbxo41, Fbxo44, Fbxo6, Fbxo7, Fbxo9, Fbxw10, Fbxw11, Fbxw17, Fbxw2, Fbxw4, Fbxw5, Fbxw7, Fbxw8, Fbxw9, Fcgr3a, Fcsk,
Fdx1, Fem1a, Fem1b, Fem1c, Fga, Fgf23, Fgg, Fkbp8, Fkrp, Fktn, Fn1, Fn3k, Fn3krp, Folr1, Folr2, Foxk1, Foxk2, Foxl2, Foxo4, Fpgt, Fstl1, Fstl3, Fuca1, Fuca2, Fuom,
Furin, Fut8, Galnt1, Galnt10, Galnt11, Galnt12, Galnt13, Galnt14, Galnt15, Galnt16, Galnt17, Galnt18, Galnt2, Galnt3, Galnt5, Galnt6, Galnt7, Galnt9, Galntl5, Galntl6, Gan, Gas6, Gata3, Gbf1, Gcnt1,
Gcnt3, Gcnt4, Gcnt7, Gcsh, Gfpt1, Gfpt2, Gfus, Ggcx, Glb1, Gmds, Gmppa, Gmppb, Gne, Golga2, Golgb1, Golm1, Gorasp1, Gosr1, Gosr2, Gp2, Gpaa1, Gpc3, Gpihbp1, Gpld1, Gps1,
Gria1, H2ac10, H2ac18, H2ac25, H2ac4, H2aj, H2bc1, H2bc12, H4c1, Hcfc1, Hdac1, Hdac2, Hdac4, Herc2, Hgs, Hic1, Hif1a, Hif3a, Hist1h2bc, Hist1h2bo, Hist1h2bq, Hk1, Hnrnpc, Hnrnpk, Hrc,
Hsp90b1, Hspa8, Icmt, Ide, Ifih1, Igfbp1, Igfbp3, Igfbp4, Igfbp5, Igfbp7, Ikbke, Ikbkg, Il33, Il6, Incenp, Ing2, Ino80, Ino80b, Ino80c, Ino80d, Ino80e, Ins1, Itih2, Izumo1r, Jmjd4,
Jmjd6, Jmjd7, Josd1, Josd2, Kat2a, Kat2b, Kbtbd7, Kbtbd8, Kctd6, Kctd7, Kdelr1, Kdelr2, Kdelr3, Kdm1b, Kdm8, Keap1, Kin, Klhl11, Klhl13, Klhl2, Klhl20, Klhl21, Klhl22, Klhl25, Klhl3,
Klhl41, Klhl5, Kng1, Ktn1, L3mbtl2, Large1, Large2, Leo1, Lgals1, Lias, Lipt1, Lipt2, Lman1, Lman1l, Lman2, Lmo7, LOC100909916, LOC120093819, LOC147996909, Lrr1, Lrrc41, Lsamp, Ltbp1, Ly6d, Ly6e,
Ly6g6c, Ly6g6d, Ly6h, Ly6k, Lypd1, Lypd2, Lypd3, Lypd4, Lypd5, Lypd6b, Lypd8, Mageb10, Man1a1, Man1a2, Man1c1, Man2a1, Man2a2, Manea, Map3k7, Mat2b, Matn3, Mbd1, Mbd5, Mbd6, Mbtps1,
Mcfd2, Mcrs1, Mdc1, Mdga1, Mdm2, Mdm4, Megf6, Meltf, Men1, Mepe, Mettl21a, Mettl22, Mfge8, Mgat1, Mgat2, Mgat3, Mgat4a, Mgat4b, Mgat4c, Mgat5, Mgat5b, Mia2, Mia3, Mitf, Mmrn1,
Mmrn2, Mpdu1, Mpi, Mrtfa, Msln, Mta1, Muc1, Muc13, Muc15, Muc19, Muc2, Muc20, Muc4, Muc5ac, Muc5b, Muc6, Mul1, Mvd, Mxra8, Myc, Mysm1, Nae1, Nagk, Nanp, Nans,
Napa, Napb, Napg, Ncoa1, Ndc1, Ndufab1, Nedd8, Negr1, Neu1, Neu2, Neu3, Neu4, Neurl2, Nfe2l2, Nfkb2, Nfkbia, Nfrkb, Nfu1, Ngly1, Nlrp3, Nod1, Nod2, Nop58, Notum, Npl,
Nploc4, Npm1, Nr1h2, Nr1h3, Nr1h4, Nr1i2, Nr3c1, Nr3c2, Nr5a1, Nr5a2, Nrip1, Nrn1, Nsf, Nsmce1, Nsmce2, Nsmce4a, Ntm, Nub1, Nucb1, Nudt14, Nup107, Nup133, Nup153, Nup155, Nup160,
Nup188, Nup205, Nup210, Nup214, Nup35, Nup37, Nup42, Nup43, Nup50, Nup54, Nup58, Nup62, Nup85, Nup88, Nup93, Nup98, Nus1, Obsl1, Ogfod1, Ogt, Opcml, Otoa, Otub1, Otub2, Otud3,
Otud7a, Otud7b, Otulin, P4hb, Paf1, Park7, Parp1, Pcgf2, Pcna, Pcsk9, Pdia3, Pdia6, Penk, Pex10, Pex12, Pex13, Pex14, Pex2, Pex5, Pgap1, Pgm3, Pgr, Phc1, Phc2, Phc3,
Pias1, Pias2, Pias3, Pias4, Piga, Pigb, Pigc, Pigf, Pigg, Pigh, Pigk, Pigl, Pigm, Pign, Pigp, Pigq, Pigs, Pigt, Pigu, Pigv, Pigw, Pigx, Plaur, Plet1, Pml,
Pmm1, Pmm2, Pnpla2, Pofut2, Pofut3, Pofut4, Polb, Pom121, Pomgnt1, Pomgnt2, Pomk, Pomp, Pomt1, Pomt2, Ppara, Ppp6c, Ppp6r3, Preb, Prkcsh, Prkdc, Prkn, Prmt3, Prnd, Proc, Pros1,
Proz, Prss21, Prss23, Prss41, Psca, Psg29, Psgb1, Psma1, Psma2, Psma3, Psma4, Psma5, Psma6, Psma7, Psmb1, Psmb10, Psmb2, Psmb3, Psmb4, Psmb5, Psmb6, Psmb6l1, Psmb7, Psmb8, Psmb9,
Psmc1, Psmc2, Psmc3, Psmc4, Psmc5, Psmc6, Psmd1, Psmd10, Psmd11, Psmd12, Psmd13, Psmd14, Psmd2, Psmd3, Psmd4, Psmd5, Psmd6, Psmd7, Psmd8, Psmd9, Psme1, Psme2, Psmg1, Psmg2, Psmg3,
Psmg4, Pten, Ptp4a2, Ptrh2, Qsox1, Qtgal, Rab10, Rab11a, Rab11b, Rab12, Rab13, Rab14, Rab15, Rab17, Rab18, Rab19, Rab1a, Rab1b, Rab20, Rab21, Rab22a, Rab23, Rab25, Rab26, Rab27a,
Rab27b, Rab29, Rab2a, Rab2b, Rab30, Rab31, Rab33a, Rab33b, Rab34, Rab35, Rab36, Rab37, Rab38, Rab39a, Rab3a, Rab3b, Rab3c, Rab3d, Rab40b, Rab40c, Rab43, Rab44, Rab4a, Rab4b, Rab5a,
Rab5b, Rab5c, Rab6a, Rab6b, Rab7a, Rab7b, Rab8a, Rab8b, Rab9a, Rab9b, Rabggta, Rabggtb, Rad21, Rad23a, Rad23b, Rad52, Rae1, Ranbp2, Rangap1, Rara, Rbbp5, Rbbp7, Rbx1, Rccd1, Rce1,
Rcn1, Reck, Rela, Renbp, Rhoa, Rig1, Ring1, Riox1, Riox2, Ripk1, Ripk2, Rnf123, Rnf128, Rnf144a, Rnf146, Rnf168, Rnf181, Rnf2, Rnf20, Rnf40, Rnf7, Rora, Rpa1, Rpl27a, Rpl27al3,
Rpl8, Rps2, Rps23, Rps27a, Rps6, Rtn4rl2, Ruvbl1, Rwdd1, Rwdd2b, Rxra, Rxylt1, Sae1, Safb, Sar1b, Satb1, Satb2, Sbspon, Scfd1, Scg2, Scg3, Scml2, Sdc2, Sec13, Sec16a, Sec16b,
Sec22a, Sec22b, Sec22c, Sec23a, Sec23ip, Sec24a, Sec24b, Sec24c, Sec24d, Sec31a, Sec31b, Sema5a, Sema5b, Senp1, Senp2, Senp5l1, Senp8, Serpina1, Serpina10, Serpinc1, Serpind1, Siah2, Sin3a, Skic8, Skp1,
Skp2, Slc35a1, Slc35a4, Slc35c1, Smad1, Smad2, Smad3, Smad7, Smc1a, Smc3, Smc5, Smc6, Smurf2, Snx3, Socs2, Socs3, Socs5, Socs6, Sp100, Sp3, Spaca4, Sparcl1, Spon1, Spon2, Spp1,
Spp2, Sprn, Spsb1, Spsb2, Spsb3, Spsb4, Spta1, Sptan1, Sptb, Sptbn1, Sptbn2, Sptbn4, Sptbn5, Srd5a3, Sspo, St3gal1, St3gal2, St3gal3, St3gal4, St3gal5, St3gal6, St6gal1, St6gal2, St6galnac1, St6galnac2,
St6galnac3, St6galnac4, St6galnac5, St6galnac6, St8sia1, St8sia2, St8sia3, St8sia4, St8sia5, St8sia6, Stag1, Stag2, Stam, Stam2, Stambp, Stambpl1, Stc2, Sts, Stx17, Stx5, Suds3, Sumf1, Sumf2, Sumo1, Sumo2,
Sumo3, Suz12, Tab1, Tada2b, Tada3, Taf10, Taf9b, Tbc1d20, Tdg, Tecta, Tectb, Tex101, Tf, Tfap2c, Tfg, Tfpt, Tgfa, Tgfbr1, Tgoln2, Thbs1, Thbs2, Thra, Thrb, Thsd1, Thsd4,
Thsd7a, Thsd7b, Thy1, Timp1, Tmed10, Tmed2, Tmed3, Tmed7, Tmed9, Tmem115, Tmem132a, Tnc, Tnfaip3, Tnip1, Tnip2, Tnks, Tnks2, Tomm20, Tomm70, Top1, Top2a, Top2b, Topors, Tp53, Tp53bp1,
Tpr, Tpst1, Tpst2, Traf2, Traf3, Traf6, Trappc1, Trappc10, Trappc2, Trappc2l, Trappc3, Trappc4, Trappc5, Trappc6a, Trappc6b, Trappc9, Trim27, Trrap, Ttll10, Ttll11, Ttll12, Ttll13, Ttll2, Ttll3, Ttll4,
Ttll5, Ttll6, Ttll7, Ttll8, Ttll9, Tulp4, U2af2, Uap1, Uba1, Uba2, Uba3, Uba6, Ubb, Ubbl1, Ubc, Ubd, Ube2a, Ube2b, Ube2c, Ube2d1, Ube2d2, Ube2d3, Ube2e1, Ube2e3, Ube2f,
Ube2g1, Ube2g2, Ube2h, Ube2i, Ube2k, Ube2l3, Ube2m, Ube2q2, Ube2r2, Ube2s, Ube2t, Ube2w, Ube2z, Ubxn1, Ubxn7, Uchl1, Uchl3, Uchl5, Ufd1, Uhrf2, Uimc1, Umod, Uso1, Usp10, Usp11,
Usp12, Usp13, Usp14, Usp15, Usp16, Usp17l, Usp17l8, Usp18, Usp19, Usp2, Usp20, Usp21, Usp22, Usp24, Usp25, Usp26, Usp28, Usp29, Usp3, Usp30, Usp33, Usp34, Usp37, Usp4, Usp42,
Usp44, Usp47, Usp48, Usp5, Usp7, Usp8, Vcan, Vcp, Vcpip1, Vdac1, Vdac2, Vdac3, Vdr, Vgf, Vhl, Vnn1, Vwa1, Wac, Wdr20, Wdr48, Wdr5, Wdtc1, Wfs1, Wsb1, Wsb2,
Xpc, Xpnpep2, Xrcc4, Ykt6, Yod1, Yy1, Zbtb16, Zbtb35, Zc3h15, Zranb1
